Transcription factor: ZNF280B (zinc finger protein 280B)
Species: Homo sapiens
Database: ChEA3 tissue library, brain
Content: genes co-expressed with the factor in samples of this tissue

Co-expressed genes (300):
AC109638.1, DDX43P2, PAFAH1B2, DUX4L33, BSNDP3, KRT71, KRT8P35, PARD6B, CDH16, PAN3, RP11-797J4.1, SAR1A, TMEM256P2, TMEM33, NR6A1, MIER1, RP11-719L21.1, RO60, TRA2A, MAPK1IP1L, NUDT19, SKIDA1, FANCD2, ZNF121, ANKRD10,
LCLAT1, SLX4IP, CTD-2182N23.1, OR5P1P, BAG4, RPL21, SBNO1, MMS22L, RP11-355I22.8, ZIC2, CNOT9, CHP1, SRSF6, ARF6, EIF2S3, ZNF286A, TMEM209, STRN3, NUP107, ZGRF1, ATP6V1G1P2, PTCHD3, NUP43, ZNF93, SET,
PPP1CB, LSM12, S1PR2, TSPAN6, CBX5, EIF4E, CICP24, AEBP2, HELLS, TOR1AIP2, CASP2, IGKV1OR-3, TMEM41B, SLC30A7, ALX3, OTX2, SALL4, TRIM59, BROX, NHSL1, MTPAP, ANP32E, IAH1, EFNA5, AASS,
DCLRE1C, RP11-527L4.9, TLK1, SERINC5, CKS2, PSMB5, HSP90AB1, SINHCAF, FAM117B, NPM1, ZNF518B, BCL10, C2orf68, OCLN, PLIN2, MRPL42, RP11-10L12.2, CXADR, RPS15AP18, ORC6, MTCO3P8, THRAP3, PTBP2, CENPK, BARD1,
TMSB15A, EFCAB3, B3GALNT2, NSUN3, TOB1, CSNK1A1, TGFBR1, CBX3P2, ZNF43, CLEC2D, BTRC, ZFHX4, SEMA3A, RP13-492C18.1, KAT7, RPL7P20, ARID2, C18orf54, REST, ZWINT, TMEM67, H2AZ1, RARS2, PATE4, ENO1P3,
SHISA2, MARVELD2, MTF2, CCNB1, GSTP1, RP11-537I16.2, CSRP2, METTL15, NANOG, RAD52, PDE6A, RRP15, SYT14, LSM5, CSTF1, PKD1L2, C1orf56, MORF4L1, NUSAP1, RPL3P2, TCF23, RP11-229P13.2, STMP1, TXLNA, RP11-12N13.1,
ENO1, WEE1, NUP37, TMED4, DCUN1D4, TRAPPC2, DCP2, PSMA3, THUMPD1, PCLAF, ZFP42, ACTN4P2, OR2A9P, MYO3B, CEP152, RBBP4P1, SLC66A1LP, EXOSC8, IL17REL, SNRPE, SRSF10, SAG, XRRA1, RP11-592P9.3, POGLUT1,
TMTC3, PSMD11, ETNK1, SLC3A1, RP11-570J4.1, MCOLN2, ZNF716, PGBD4, ZNF268, PCDHB1, FAM76A, TRIM72, OSTC, LCOR, CAPZA1, PDE11A, SPRYD4, GPC3, C16orf54, SLC25A45, CDV3, ZNF814, BNIP3P17, SPATS2, ZNG1C,
RP11-217O12.1, NLRP12, RP5-1000K24.2, ABCB7, MOCOS, TOMM5, FILIP1, EYA3, SKA3, TNFRSF9, RP11-402K9.1, MDM4, SRP9, TMEM170A, MAK16, SH2D3A, SUMO1, PPP6R3, INTS6, XKR5, CSNK1G1, PAICS, FANCL, ERO1A, ELOVL6,
MPHOSPH9, ESCO2, ILF2, IBA57, PTPRVP, PRTG, SCIN, IKZF3, RP11-484L7.1, EIF4EP2, AC005307.3, CRX, WNK3, GTF2E1, CABP4, RRM1, EML4, ORC3, ADNP, RP11-383F6.1, SPATA17, TMEM236, INTU, SUMO2, IL12RB1,
POLQ, RDH16, BRCA2, WTAP, HTRA4, HYAL4, ZNF556, PSMB6, ADGRF5P2, SPC24, TMEM154, ATP6V0D2, UTP11, HMGB2, SRSF7, RP1-179N16.3, SENP5, SACK1F, NASP, LDHAL6CP, RP11-307A17.2, SKIL, TMX1, BMPR1B, GDAP2,
CA5A, XRN2, KIR3DX1, VSIG10, DNMT3A, PDS5B, AL135787.1, BIRC5, SARNP, USHBP1, PMPCB, ATP8B3, MOB1A, COX15, MOGAT3, HCAR1, RP4-635E18.9, ZNF207, KIN, ZNF738, PTGIR, RBMX, TNRC6B, GLI3, DDIAS
